microRNA set: Pgam1
Species: Mus musculus
Database: miEAA, NPInter mature

microRNAs (29):
- mmu-miR-135a-5p
- mmu-miR-135b-5p
- mmu-miR-1894-3p
- mmu-miR-1898
- mmu-miR-1968-5p
- mmu-miR-1a-3p
- mmu-miR-200b-3p
- mmu-miR-200c-3p
- mmu-miR-206-3p
- mmu-miR-294-3p
- mmu-miR-322-3p
- mmu-miR-383-5p
- mmu-miR-429-3p
- mmu-miR-539-3p
- mmu-miR-540-3p
- mmu-miR-6349
- mmu-miR-6382
- mmu-miR-654-3p
- mmu-miR-669c-5p
- mmu-miR-676-3p
- mmu-miR-717
- mmu-miR-743a-3p
- mmu-miR-743b-3p
- mmu-miR-763
- mmu-miR-7a-1-3p
- mmu-miR-871-5p
- mmu-miR-872-3p
- mmu-miR-877-3p
- mmu-miR-881-3p
